GCN2-mediated signaling
Macaca mulatta, Gene Ontology annotations

A series of reactions in which a signal is passed on to downstream proteins within the cell via GCN2 (also known as EIF2AK4), an intracellular protein kinase that is activated by stress signals, such as amino acid starvation.

Identifier: GO:0140469
Synonyms: EIF2AK4-mediated signaling
Parent terms: is a integrated stress response signaling
Aspect: biological process
Evidence codes: IBA biological aspect of ancestor; IEA electronic annotation

Genes annotated directly (4):
- GCN1 (GCN1 activator of EIF2AK4): involved in, IEA
- A0A1D5R0P1: involved in, IBA
- IMPACT (impact RWD domain protein): involved in, IBA
- EIF2AK4 (eukaryotic translation initiation factor 2 alpha kinase 4): involved in, IEA
